Set: kdm5a
Organism: Homo sapiens
Source: Harmonizome dataset GeneRIF Biological Term Annotations
Set type: biological term
Association: gene-biological term associations from literature-supported statements describing functions of genes
Measurement: association by literature curation
lysine (K)-specific demethylase 5A. This gene encodes a member of the Jumonji, AT-rich interactive domain 1 (JARID1) histone demethylase protein family. The encoded protein plays a role in gene regulation through the histone code by specifically demethylating lysine 4 of histone H3. The encoded protein interacts with many other proteins, including retinoblastoma protein, and is implicated in the transcriptional regulation of Hox genes and cytokines. This gene may play a role in tumor progression. [provided by RefSeq, Aug 2013] (NCBI Entrez Gene Database, 5927)

Genes (4):
- E2F4 (E2F transcription factor 4)
- CD44 (CD44 molecule (IN blood group))
- KDM3B (lysine demethylase 3B)
- KDM5A (lysine demethylase 5A)
